# Cancer Of Digestive System

Organism: Homo sapiens
Source: Harmonizome dataset DisGeNET Gene-Disease Associations
Set type: disease
Association: gene-disease associations curated from genetic association studies
Measurement: genetic association by data aggregation from genome-wide association and other genetic association studies

Genes (55):
- ACE (angiotensin I converting enzyme)
- ADAM9 (ADAM metallopeptidase domain 9)
- BRCA1 (BRCA1 DNA repair associated)
- BRCA2 (BRCA2 DNA repair associated)
- BRINP1 (BMP/retinoic acid inducible neural specific 1)
- CCAR2 (cell cycle and apoptosis regulator 2)
- CCL2 (C-C motif chemokine ligand 2)
- CD274 (CD274 molecule)
- CRKL (CRK like proto-oncogene, adaptor protein)
- CRP (C-reactive protein)
- CYP2A6 (cytochrome P450 family 2 subfamily A member 6)
- CYP2C19 (cytochrome P450 family 2 subfamily C member 19)
- CYRIB (CYFIP related Rac1 interactor B)
- DPP4 (dipeptidyl peptidase 4)
- FHL1 (four and a half LIM domains 1)
- FLOT1 (flotillin 1)
- GHSR (growth hormone secretagogue receptor)
- GLI1 (GLI family zinc finger 1)
- HAVCR2 (hepatitis A virus cellular receptor 2)
- HGF (hepatocyte growth factor)
- HIF1A (hypoxia inducible factor 1 subunit alpha)
- HK2 (hexokinase 2)
- HOXB7 (homeobox B7)
- KLF4 (KLF transcription factor 4)
- KRAS (KRas proto-oncogene, GTPase)
- LCN2 (lipocalin 2)
- LOXL2 (lysyl oxidase like 2)
- MAGEC2 (MAGE family member C2)
- MCAM (melanoma cell adhesion molecule)
- MET (MET proto-oncogene, receptor tyrosine kinase)
- MMP7 (matrix metallopeptidase 7)
- MT-CO2 (mitochondrially encoded cytochrome c oxidase II)
- MTR (5-methyltetrahydrofolate-homocysteine methyltransferase)
- NDRG1 (N-myc downstream regulated 1)
- NEK2 (NIMA related kinase 2)
- NOX4 (NADPH oxidase 4)
- OGG1 (8-oxoguanine DNA glycosylase)
- PDCD4 (programmed cell death 4)
- PIK3R2 (phosphoinositide-3-kinase regulatory subunit 2)
- PPARGC1A (PPARG coactivator 1 alpha)
- PTGS2 (prostaglandin-endoperoxide synthase 2)
- RSPO2 (R-spondin 2)
- SETD2 (SET domain containing 2, histone lysine methyltransferase)
- SPOP (speckle type BTB/POZ protein)
- STAT3 (signal transducer and activator of transcription 3)
- TCF4 (transcription factor 4)
- TLR2 (toll like receptor 2)
- TLR4 (toll like receptor 4)
- TNF (tumor necrosis factor)
- TP53 (tumor protein p53)
- TPX2 (TPX2 microtubule nucleation factor)
- TYMS (thymidylate synthetase)
- UGT1A7 (UDP glucuronosyltransferase family 1 member A7)
- VEGFA (vascular endothelial growth factor A)
- ZFR (zinc finger RNA binding protein)

Link: https://www.disgenet.org/browser/0/1/0/C0751075
